Curated Gene Ontology annotations of one organism
Evidence codes: EXP inferred from experiment

(R)-2-hydroxyglutarate (NAD+) dehydrogenase activity (molecular function, GO:0120568)
- hgdH ((R)-2-hydroxyglutarate dehydrogenase): enables, EXP PMID:23000002

Organism: Acidaminococcus fermentans DSM 20731
